microRNA set: PDGFA
Species: Homo sapiens
Database: miEAA, miRTarBase mature

microRNAs (14):
hsa-miR-514b-3p, hsa-miR-6873-3p, hsa-miR-514a-3p, hsa-miR-29b-3p, hsa-miR-221-3p, hsa-miR-6833-3p, hsa-miR-7110-3p, hsa-miR-130b-5p, hsa-miR-4753-3p, hsa-miR-6809-3p, hsa-miR-203a-5p, hsa-let-7d-5p, hsa-miR-6817-3p, hsa-miR-4768-5p
